Prp19 complex
Dictyostelium discoideum, Gene Ontology annotations

A protein complex consisting of Prp19 and associated proteins that is involved in the transition from the precatalytic spliceosome to the activated form that catalyzes step 1 of splicing, and which remains associated with the spliceosome through the second catalytic step. It is widely conserved, found in both yeast and mammals, though the exact composition varies. In S. cerevisiae, it contains Prp19p, Ntc20p, Snt309p, Isy1p, Syf2p, Cwc2p, Prp46p, Clf1p, Cef1p, and Syf1p.

Identifier: GO:0000974
Parent terms: is a protein-containing complex
Aspect: cellular component
Evidence codes: IBA biological aspect of ancestor; IEA electronic annotation; ISS sequence or structural similarity

Genes annotated directly (3):
- cdc5l (myb domain-containing protein): part of, IEA; IBA
- cwc2 (pre-mRNA-splicing factor cwc2): part of, ISS; IBA
- prp19 (WD40 repeat-containing protein): part of, IEA; IBA

Genes annotated directly: part of, IBA (10):
- ctnnbl1 (armadillo-like helical domain-containing protein)
- DDB_G0271014 (hypothetical protein)
- DDB_G0274995 (hypothetical protein)
- DDB_G0278819 (HAT repeat-containing protein)
- DDB_G0290649 (CCCH-type zinc finger-containing protein)
- isy1 (ISY1-like protein)
- plrg1 (WD40 repeat-containing protein)
- spf27 (spliceosome-associated protein)
- syf2 (hypothetical protein)
- xab2 (TPR-like helical domain-containing protein)
